# Bile Duct Proliferation

Organism: Homo sapiens
Source: miEAA, TAM Function precursor

microRNAs (3):
- hsa-mir-124-2
- hsa-mir-124-3
- hsa-mir-124-1
